# centriole

Organism: Sus scrofa
Source: Gene Ontology annotations
Aspect: cellular component
Evidence codes: IBA biological aspect of ancestor; IEA electronic annotation; ISS sequence or structural similarity

A cellular organelle, found close to the nucleus in many eukaryotic cells, consisting of a small cylinder with microtubular walls, 300-500 nm long and 150-250 nm in diameter. It contains nine short, parallel, peripheral microtubular fibrils, each fibril consisting of one complete microtubule fused to two incomplete microtubules. Cells usually have two centrioles, lying at right angles to each other. At division, each pair of centrioles generates another pair and the twin pairs form the pole of the mitotic spindle.

Genes annotated directly (12):
- ALMS1 (ALMS1 centrosome and basal body associated protein): colocalizes with, IEA | is active in, IBA
- BIRC5 (baculoviral IAP repeat containing 5): located in, ISS
- CCHCR1 (coiled-coil alpha-helical rod protein 1): is active in, IBA | located in, IEA; ISS
- CEP112 (centrosomal protein 112): is active in, IEA
- CEP250 (centrosomal protein 250): colocalizes with, IEA | is active in, IBA | located in, IEA
- CEP43 (centrosomal protein 43): located in, IEA | part of, IEA
- CEP78 (centrosomal protein 78): is active in, IEA | located in, IEA
- DZIP1 (DAZ interacting zinc finger protein 1): colocalizes with, IEA | located in, IEA
- DZIP1L (DAZ interacting zinc finger protein 1 like): colocalizes with, IEA | located in, IEA
- GLE1 (GLE1 RNA export mediator): part of, IEA
- RAB34 (RAB34, member RAS oncogene family): located in, ISS; IEA
- TOP2A (DNA topoisomerase II alpha): colocalizes with, IEA

Genes annotated directly: located in, IEA (82):
- CCDC146 (coiled-coil domain containing 146)
- SMO (smoothened, frizzled class receptor)
- PARP3 (poly(ADP-ribose) polymerase family member 3)
- CEP97 (centrosomal protein 97)
- IFT43 (intraflagellar transport 43)
- POC5 (POC5 centriolar protein)
- CETN3 (centrin 3)
- TEDC1 (tubulin epsilon and delta complex 1)
- LRRC45 (leucine rich repeat containing 45)
- INTU (inturned planar cell polarity protein)
- ODAD3 (outer dynein arm docking complex subunit 3)
- CFAP20 (cilia and flagella associated protein 20)
- CCDC120 (coiled-coil domain containing 120)
- CFAP221 (cilia and flagella associated protein 221)
- CEP55 (centrosomal protein 55)
- TUBG2 (tubulin gamma 2)
- PLK2 (polo like kinase 2)
- HSPA6 (heat shock protein family A (Hsp70) member 6)
- CEP20 (centrosomal protein 20)
- CAPG (capping actin protein, gelsolin like)
- CEP120 (centrosomal protein 120)
- CCDC15 (coiled-coil domain containing 15)
- AKNA (AT-hook transcription factor)
- ROCK1 (Rho associated coiled-coil containing protein kinase 1)
- FTCD (formimidoyltransferase cyclodeaminase)
- CEP350 (centrosomal protein 350)
- IFT81 (intraflagellar transport 81)
- PLK4 (polo like kinase 4)
- SFI1 (SFI1 centrin binding protein)
- CCDC88A (coiled-coil domain containing 88A)
- CEP104 (centrosomal protein 104)
- AHI1 (Abelson helper integration site 1)
- DNM3 (dynamin 3)
- TEKT2 (tektin 2)
- FAM161A (FAM161 centrosomal protein A)
- ODF2L (outer dense fiber of sperm tails 2 like)
- PLK1 (polo like kinase 1)
- LOC102166225 (nephrocystin-4)
- TUBD1 (tubulin delta 1)
- DYNC2I2 (dynein 2 intermediate chain 2)
- CCNF (cyclin F)
- KIF24 (kinesin family member 24)
- CEP85 (centrosomal protein 85)
- BCCIP (BRCA2 and CDKN1A interacting protein)
- RAN (RAN, member RAS oncogene family)
- CIBAR2 (CBY1 interacting BAR domain containing 2)
- DCTN1 (dynactin subunit 1)
- CEP290 (centrosomal protein 290)
- MAGI2 (membrane associated guanylate kinase, WW and PDZ domain containing 2)
- RAB11A (RAB11A, member RAS oncogene family)
- WDR62 (WD repeat domain 62)
- DNAH9 (dynein axonemal heavy chain 9)
- TSGA10 (testis specific 10)
- A0A287AE89
- LRRCC1 (leucine rich repeat and coiled-coil centrosomal protein 1)
- DNM2 (dynamin 2)
- ODF2 (outer dense fiber of sperm tails 2)
- PLA2G3 (phospholipase A2 group III)
- A0A8W4F6V0
- CEP152 (centrosomal protein 152)
- STIL (STIL centriolar assembly protein)
- TEDC2 (tubulin epsilon and delta complex 2)
- RP2 (RP2 activator of ARL3 GTPase)
- MICALL1 (MICAL like 1)
- TUBGCP3 (tubulin gamma complex component 3)
- ENKD1 (enkurin domain containing 1)
- TSSK2 (testis specific serine kinase 2)
- CEP131 (centrosomal protein 131)
- KIF3A (kinesin family member 3A)
- TOPORS (TOP1 binding arginine/serine rich protein, E3 ubiquitin ligase)
- MAPK15 (mitogen-activated protein kinase 15)
- NEURL4 (neuralized E3 ubiquitin protein ligase 4)
- MKS1 (MKS transition zone complex subunit 1)
- HAP1 (huntingtin associated protein 1)
- SSNA1 (SS nuclear autoantigen 1)
- AURKA (aurora kinase A)
- CEP41 (centrosomal protein 41)
- SIRT2 (sirtuin 2)
- PCM1 (pericentriolar material 1)
- IFT20 (intraflagellar transport 20)
- HTT (huntingtin)
- CEP44 (centrosomal protein 44)

Genes annotated directly: is active in, IBA | located in, IEA (45):
CEP83, SCLT1, CEP135, IFT52, CEP192, PPP1R35, CEP76, CPAP, CETN1, C2CD3, CPLANE2, CEP170, CNTLN, CNTROB, NIN, CCP110, CEP295, SPICE1, SDCCAG8, ARMC9, SAXO1, CEP162, CCDC92, CEP164, NEDD1,
CEP19, CROCC, TSKS, CEP89, CCDC68, WDR90, CETN4, SASS6, CCSAP, HYLS1, IFT88, SAXO6, MPHOSPH9, CEP63, RTTN, FBF1, AGBL2, POC1A, CETN2, POC1B

Genes annotated directly: is active in, IBA (6):
CROCC2 CCDC57 FBXW8 AGBL3 C14H10orf90 KIAA0586

Identifier: GO:0005814
Parent terms: is a intracellular membraneless organelle; part of microtubule organizing center
